Organism: Homo sapiens
Source: ChEA3 tissue library, all tissues
Content: genes co-expressed with the factor in samples of this tissue

Co-expressed genes (300):
MOGAT2, ALDOB, CDHR2, CDHR5, SLC6A19, XPNPEP2, PRAP1, MEP1A, DPEP1, MYO1A, KHK, AMN, SLC23A1, SLC7A9, SLC39A5, ACE, APOA4, ACE2, SLC5A1, SLC13A2, CPO, GBA3, GUCA2A, SLC10A2, CES2,
ENPEP, MTTP, BTNL3, TMIGD1, SI, NR1H4, DGAT1, AOC1, MEP1B, ANPEP, NHERF4, NAALADL1, NR1I2, CLRN3, SLC5A9, SLC15A1, CYP4F12, GUCA2B, ENTPD8, EPS8L3, SELENOP, FABP2, BTNL8, CYP4F2, SLC5A12,
GUCY2C, RBP2, APOBEC1, ITLN2, CLCA1, MISP, ACSL5, DEFA6, TMEM253, MUC3A, PHGR1, C1orf115, BAIAP2L2, DEFA5, DHRS11, CHP2, CCL15-CCL14, TMEM82, TM4SF20, C11orf86, PTPRH, MUC17, PCK2, FABP6, CLDN15,
PRR15L, ISX, SLC28A1, ALPI, CYP2J2, HNF4G, MUC13, AKR7A3, CCL25, VIL1, C17orf78, CYP2C18, OTC, PBLD, PLB1, MGAM, PCK1, GNA11, REG3A, UNC5CL, CUBN, TM6SF2, PLS1, HHLA2, G6PC1,
TM4SF5, SLC51B, CDH17, CDX2, GPA33, AADAC, PLA2G2A, CDX1, MALRD1, SDCBP2, SEC16B, TSPAN8, SULT1A2, UGT2A3, USH1C, ADAMDEC1, HNF4A, HKDC1, ERICH4, TUBAL3, IL22RA1, KRT20, SLC17A4, ADGRG7, PLCB3,
LGALS4, REEP6, MAOA, GLYCTK, FAM3B, TMEM176A, NAT2, ZG16, OAT, MS4A10, DMBT1, FABP1, MALL, SLC13A1, SLC46A3, NLRP6, ACY1, B3GALT5, LRRC66, OLFM4, EPCAM, CIDEB, SLC3A1, MYO7B, TRIM15,
REG4, SOWAHA, PPP1R14D, PLA2G12B, HSD11B2, SLC2A2, GSTA1, TKFC, KCNJ13, APOC3, PEPD, VILL, ENPP7, ABCG2, C8G, MTMR11, DPP4, SPINK4, GJB1, GPT, TMEM37, SLC1A1, ORM2, CLDN7, CMBL,
ENTPD5, VNN1, CAPN5, SLC9A3, HSD17B11, EPHX2, UGT2B7, SMIM24, SERPINA1, ANO9, HEPH, CDC42EP5, INAVA, FUT3, CYP2D6, PLEKHG6, ARHGEF16, EPS8L2, TDP2, MTARC2, PRSS8, SEMA4G, MGAT4B, C2, TST,
UGT2B17, TFF3, LGALS2, CBR1, GDA, ABCG8, UGT1A5, MLXIPL, RP11-400G3.5, SLC67A1, APCS, CCDC68, SERPINC1, AGXT, MYO15B, ACADS, FCGBP, HAO2, MGAM2, A1CF, CGN, TMEM45B, HDHD3, VTN, FBP1,
CFB, ADH1C, MAOB, ORM1, AGPAT2, CCL21, AMBP, NAGS, CYP2C9, SAA4, UGT1A1, NBL1, FGL1, SEPHS2, ESRRA, CRYL1, RP11-77K12.7, ITIH4, TBX10, C8A, ITIH1, GMDS, APOC4-APOC2, APOC2, PDZK1,
MYO1D, PRODH2, MST1, CNDP2, RAB17, HSD17B6, TREH, FMO1, AC007325.2, LRRC19, GOLT1A, SECTM1, APOA5, PON1, HPGD, MYH14, CYP2E1, EPB41L4B, ASGR2, RP4-608O15.3, PAH, SMPD3, AKR1C3, F2, SLC22A7,
PROC, PYY, VIPR1, SLC6A20, SLC39A4, OAF, SCIN, SERPINA4, ASL, ACOX2, CYP8B1, KCNK5, DPYS, TMEM54, KNG1, CYP3A5, SMPDL3A, CFHR5, MAT1A, C8B, ST14, FETUB, SLC34A3, HPX, CPB2

Transcription factor: CREB3L3 (cAMP responsive element binding protein 3 like 3)
